GO term: mismatched DNA binding
Species: Schizosaccharomyces pombe
Database: Gene Ontology annotations
Description: Binding to a double-stranded DNA region containing one or more mismatches.
Identifier: GO:0030983
Synonyms: mispair binding; mispaired DNA binding
Parent terms: is a double-stranded DNA binding
Child terms with annotated genes: DNA insertion or deletion binding (4); guanine/thymine mispair binding (2); adenine/guanine mispair binding (1); thymine/thymine mispair binding (1)
Aspect: molecular function
Evidence codes: IBA biological aspect of ancestor; IDA direct assay; IEA electronic annotation; NAS non-traceable author statement

Genes annotated directly (3):
- hnt3 (aprataxin-like protein): enables, IDA PMID:21984208; IBA
- pms1 (MutL family mismatch-repair protein Pms1): enables, NAS; IEA
- cmb1 (cytosine-mismatch-binding protein 1): enables, IDA PMID:9804804

Genes annotated directly: enables, IEA (5):
- mlh1 (MutL family protein Mlh1)
- msh1 (mismatch repair ATPase msh1)
- msh2 (DNA mismatch repair protein)
- msh3 (DNA mismatch repair protein)
- msh6 (DNA mismatch repair protein)

Further genes annotated to more specific terms (2):
- myh1 (DNA adenine glycosylase Myh1)
- uve1 (endonuclease Uve1)
